MPT_INCREASED_TUMOR_INCIDENCE
Mus musculus, MSigDB 2026.2.Mm, tumour phenotype ontology

greater than the expected number of neoplasms in a specific population in a given time period, usually of a specific type

Exact source: MP:0002020

Members (522):
a, A4gnt, Abcb4, Abraxas1, Abraxas2, Acadvl, Acot12, Acox1, Acox2, Acp3, Actb, Actn4, Acvr1, Adam28, Adamts18, Adamts3, Agk, Ahr, Aip, Aire, Akr1b8, Aldh2, Alox15, Ambn, Amfr,
Anp32b, Anxa7, Apc, Apex1, Ar, Arid4a, Asxl1, Atad5, Atg4c, Atm, Atp11a, Atp11c, Atp2a2, Atp2c1, Atr, Aurka, Aurkb, Auts2, B3gnt6, B9d2, Bad, Bap1, Bccip, Bcl2, Bcl2l14,
Becn1, Bhlha15, Bhmt, Bin3, Blm, Blnk, Bmf, Braf, Brca1, Brca2, Brip1, Btg3, Bub1, Bub1b, Bub3, Cab39l, Cables1, Capza2, Cat, Cav1, Cbx6, Cbx7, Ccdc65, Ccdc80, Ccndbp1,
Ccng1, Cd226, Cd34, Cdc20, Cdc25a, Cdc73, Cdk11b, Cdk5rap2, Cdkn1a, Cdkn1b, Cdkn2a, Cdkn2b, Cdkn2c, Cdx2, Ceacam1, Cebpa, Cep57, Cers2, Chd2, Chek2, Chfr, Chordc1, Chuk, Cibar1, Clspn,
Col1a1, Col4a2, Cop1, Crebbp, Ctnnb1, Ctsg, Cuedc2, Cul9, Cxcr3, Cxcr6, Cygb, Cyld, Cytip, Dcc, Dclre1a, Ddb2, Dgkd, Dis3, Dkc1, Dmtf1, Dna2, Dnai7, Dnd1, Dnmt1, Dnmt3a,
Dok1, Dok2, Dok3, Dph1, Drd2, Dusp5, E2f1, Eaf2, Eef1e1, Efna1, Egr1, Ehbp1l1, Entpd5, Epha2, Epm2a, Ercc2, Ercc6, Ercc8, Errfi1, Esr2, Etv6, Exo1, Ext1, F3, Fah,
Fam3d, Fancd2, Fancf, Fancm, Fas, Fasl, Fbxo4, Fdx1, Fdx2, Fdxr, Fem1a, Fen1, Fhip2b, Fhit, Flcn, Fli1, Flt3, Flvcr2, Folr1, Foxm1, Foxn1, Foxo3, Fpr2, Frmd3, Fshr,
Fzr1, Gadd45a, Gas2l2, Gast, Gcgr, Glipr1, Gnai2, Gnmt, Gon4l, Gpa33, Gprc5a, Gpx7, Grm1, Gstp1, Gstp2, Gt(ROSA)26Sor, Gtf2ird1, H2ax, Habp4, Hace1, Hat1, Hck, Helq, Hephl1, Hic1,
Hint1, Hivep3, Hmga1, Hmgn1, Hmgxb3, Hpcal1, Hprt1, Hr, Hras, Htatip2, Ifnar1, Ifnar2, Ifng, Igha, Ighm, Ikzf1, Ikzf3, Il10, Il12a, Il12rb2, Il22, Il22ra2, Il6, Il6st, Ing1,
Ing2, Inha, Inpp5d, Ints15, Ip6k2, Iqgap2, Irf1, Irf8, Jak2, Kcne2, Kifbp, Kit, Kitl, Klf10, Klf14, Kmt2a, Kras, Krt14, Krt18, Krt9, Lats1, Ldah, Lgals3, Lig1, Lig4,
Lmo7, Lox, Lpar6, Lpo, Ltbp4, Ltf, Ly6a, Lyst, Lzts1, Mad1l1, Mad2l1, Map3k6, Map3k8, Mapk8, Mapkapk5, Mc4r, Mcm2, Mcm3, Mcm4, Mcm8, Mcm9, Mdm2, Men1, Met, Mfsd1,
Mgmt, Mif, Mir122, Mir139, Mir146, Mir203, Mir34a, Mlh1, Mmp7, Mmp8, Morc2a, Mos, Msh2, Msh3, Msh5, Msh6, Msmb, Mtf1, Mtss1, Mtus1, Muc2, Mus81, Mxi1, Myc, Myh14,
Mzf1, Nbn, Ncoa3, Ncoa5, Ndrg2, Neil1, Nf1, Nf2, Nfe2, Nfe2l2, Nit1, Nkx2-9, Nkx3-1, Nlrp12, Nlrp6, Nme1, Nqo1, Nqo2, Nr0b1, Nr1h4, Nsmce2, Nsun2, Nuak2, Nudt1, Ogg1,
Otub2, Paqr3, Pax6, Pcbp4, Pcsk2, Pcsk6, Pcyt1b, Pdcd4, Per2, Pex1, Phf6, Pinx1, Pkd1, Pla2r1, Plcd1, Plcl1, Plk1, Plk3, Pml, Pms2, Polb, Pold1, Pole, Pole4, Polg,
Polh, Pomc, Ppard, Pparg, Ppargc1a, Ppp2r1a, Ppp5c, Prdm2, Prdx1, Prf1, Prkar1a, Prkca, Prkch, Prkdc, Prl, Prlr, Prmt7, Psmb9, Psme3, Psph, Ptch1, Pten, Ptgs2, Pth1r, Ptprj,
Ptprk, Ptprt, Ptprz1, Rad50, Rae1, Rag1, Rala, Ralgapa2, Ranbp2, Raph1, Rarres1, Rassf1, Rassf5, Rb1, Rbbp8, Rbm15, Rbm38, Rc3h1, Rcbtb2, Recql4, Ret, Retnlb, Rhob, Rigi, Rint1,
Rnf20, Rnf8, Robo1, Rpa1, Rundc1, Runx1, S100a4, S1pr2, Samd9l, Sart1, Sav1, Sbspon, Scrib, Sf1, Sfn, Sgo1, Sipa1, Sirt2, Ski, Skil, Slc20a2, Slc25a47, Slc29a3, Slc33a1, Slc7a11,
Smad3, Smad4, Smad9, Smap1, Smarca4, Smarcb1, Smg1, Smurf2, Soat1, Socs1, Sod1, Sod2, Spag11a, Spart, Spi1, Spry2, Sptbn1, Srpx, Ssbp2, Ssr2, Stag1, Stat1, Stk11, Stk3, Stk38,
Stk4, Suv39h1, Suv39h2, Suz12, Tbrg1, Tcf3, Tcf7, Terc, Tes, Tet1, Tet2, Tff1, Tgfb1, Tgfbi, Tgfbr2, Thbs2, Thrb, Tiam1, Tlr2, Tlr3, Tlr7, Tmigd1, Tmprss11d, Tnfrsf13b, Tnfrsf1a,
Tnfrsf1b, Tnfsf10, Tnk1, Tom1l2, Topors, Tpx2, Trappc9, Trex2, Trim24, Trim37, Trim62, Trp53, Trp53bp1, Trp53bp2, Trp53inp1, Trp63, Trp73, Trpv1, Tsc1, Tsc2, Tspan33, Ttc7, Ttll3, Tusc2, Txnip,
Uaca, Uimc1, Ung, Unk, Urah, Usp24, Usp44, Vhl, Vsig10l, Wdhd1, Wif1, Wrn, Wwox, Xpa, Xpc, Xpnpep1, Xrcc6, Yap1, Zeb1, Zfand2b, Zfp14, Zfp871
